# MNX1 (motor neuron and pancreas homeobox 1)

Organism: Homo sapiens
Source: ChEA3 tissue library, other lower GI
Content: genes co-expressed with the factor in samples of this tissue

Co-expressed genes (300):
CDX2, FOXA3, ST14, AMN, PLEKHG6, EFNA2, LGALS4, MISP, CDC42EP5, REG4, AC009014.3, MYH14, PLCB3, MMP15, USH1C, SLC39A5, ATOH1, LRP5, B3GNT3, NRARP, TFF3, CHP2, SLC22A23, NEURL1, CDHR5,
AKAP1, SLC6A7, INAVA, ANO9, MYO7B, MTMR11, GNA11, URAD, ACSS1, LMTK1, MGAT4B, CDK18, NHERF1, SLC9A3, MYO1D, VILL, GATA6, ISX, VIL1, EFHD2, GATA5, SYNPO, NKX2-3, CGN, PLEKHA6,
SOWAHA, CAMK2N1, DDC, HNF4A, C2orf72, DHRS11, CMIP, IL17RE, MUC2, ANPEP, PTPRF, NHSL3, DGAT1, CEBPA, ABR, TMEM176A, ARHGAP27, CRYL1, DOK4, CYP2S1, PCK2, NPY4R2, CAMSAP3, ERBB2, PIK3C2B,
MYO18A, PRAG1, MAPK13, TMEM164, PTK2B, OGDH, TMPRSS2, FEV, INSM1, MYO1A, CRYBA2, TMEM238, GPA33, MOGAT2, SPNS2, ZFPM1, DGKQ, REEP6, CHRM4, EPS8L3, FGFR4, PLXNA2, ARHGEF10L, GPR142, CORO2A,
NR1I2, TRIM14, GRAMD4, HNF1A, ZNF219, IL22RA1, AC007325.2, C1orf115, DNASE1, EPHX2, PRAP1, SACK1E, NHSL1, RXRA, EPPK1, ACO2, WNK2, ESPN, ITLN1, SIPA1L3, KHK, SRC, CEP170B, UCN3, RAP1GAP,
TNFRSF14, CARD10, EXOC3, GPD1, GUCD1, BAHCC1, GPRIN2, PRDM16, SLC27A2, CAMK2G, GSTA1, NEUROG3, FA2H, TMEM176B, REPIN1, CES2, AOC1, PLEKHA7, FCGRT, MLXIPL, FBRSL1, NEURL3, NECTIN1, C1orf116, ACOX2,
KCNK5, PITX2, TMEM150B, CDHR2, GRK2, MICALL2, HKDC1, LGALS2, TNFRSF11A, PHGR1, FOXA1, KLC4, TSPAN7, DCAF11, CRACD, SEMA4G, ATP1A1, PRR15L, ZNF511-PRAP1, HEPACAM2, EPHB2, EXOC3L4, TPRN, RAPGEFL1, SCAMP5,
PPP1R1A, EPCAM, DGKZ, ACSS2, PBLD, SLC45A3, KBTBD11, SPINK4, VDR, HEPH, TSPAN3, PRKCD, NGEF, NPY4R, DUSP16, ERBB3, ARHGEF16, ANKRD9, SUCLG2, MINK1, CYP27A1, ANO7, GOLIM4, OTC, MYO5B,
PLEKHS1, SLCO2B1, STARD10, TSPAN8, TNIK, SMPD3, MYRF, HECTD3, LRATD1, TINAGL1, KLF13, HEBP1, CLRN3, SOX9, RPS6KA1, PGM1, DOT1L, CERK, GSTM3P1, FABP1, KIF1C, ZZEF1, CCL15, CDH17, STK11,
THRA, ADAP1, TMT1B, MYO15B, FOXF2, PTPRH, ARHGEF18, ALDH18A1, ILRUN, GALNT12, XPNPEP2, JADE2, NLRP6, PTGER4, MYORG, IFNLR1, SLC25A5, AC098828.3, SMIM24, SFXN3, AFG3L2, ACVR1B, ANKS4B, TMEM253, SEPHS2,
EPS8L2, B3GALT5, PRXL2B, TJP2, FBP1, SLC6A19, MEP1A, YBX2, EHBP1L1, ITPKA, TLE3, TPRG1L, UNC5CL, SLC6A20, SLC12A7, NDRG1, GSDMB, H1-10, VIPR1, SLC17A4, DPEP1, CHAD, TMEM45B, ENTPD6, EPN1,
SDC1, MUC3A, TRIM21, FOXP4, BCAS1, MMP28, SPINK1, SOWAHB, RFLNA, FGFR3, SDHA, CHMP4B, HADHA, DQX1, PADI2, CAPN15, TEP1, ERICH4, LMTK3, ITM2C, RBP2, SCT, PKLR, GUCY2C, GMDS
